Organism: Homo sapiens
Source: Harmonizome dataset Allen Brain Atlas Adult Human Brain Tissue Gene Expression Profiles
Set type: tissue
Association: gene-tissue associations by differential expression of gene across tissues
Measurement: gene expression by microarray

High expression (1643):
LINC00938, CCAR2, DDX19A, TASL, FABP1, GALE, TAF1L, ARHGAP27, DCD, SLX1A, IL26, TMEM53, HAND2, RTP2, RTL1, INKA1, HPS3, BAX, APOL5, TERT, POLR2J2, ART5, SPI1, LGALS7, ANO9,
FAM186B, FCGR3B, PHF7, GAPDHS, ARHGEF5, DGKQ, MAGEA5P, NCAPH, ADAMTS7P3, KBTBD13, ADAMTSL5, LINC02908, ZBTB5, SAMD1, PLIN4, ERCC2, LOC100129917, EXOSC1, CHRNA9, PRICKLE3, LTB4R2, PROSER2, CCIN, PRSS50, KIF11,
TZMP1, AGAP2-AS1, F7, PRDM7, DMWD, SNX12, BST1, LOC646513, ADAMTS10, IYD, MEF2D, GABRP, LCN6, GH1, UBE2L6, KXD1, LOC401913, NAIF1, TINAGL1, MIXL1, PLEKHN1, RAB8A, FOXA3, PRODH2, FAM3A,
SCGB3A2, TRIM65, PRMT6, INO80E, RNF151, PRB3, SAAL1, GALP, TAT, CRIPT, XXYLT1, MDFI, RANBP3, NUDT6, FAM157A, STARD7-AS1, LOC283861, NDST1, RANBP17, NCCRP1, SLC35G1, FTMT, KLF1, YARS1, ACTRT2,
SPEM2, DKFZP434A062, F2RL1, GAL3ST2, SRR, CDR1, LTB, ZNF843, TUBA3D, TBC1D17, ACP5, LIME1, IL23A, POM121C, LIN28A, RELB, PEX10, GPR39, SNX20, H2BC3, BOLA2, DISP1, KRTAP9-4, RIN3, TULP2,
LENG1, IGF2BP1, LBX2, ALDH3B1, CLEC9A, OR7E5P, RNF181, FBXO24, LOC100128361, TNIP2, CLDND2, TMEM174, CENPBD1P, CASZ1, TAOK2, MAGEA12, TEDC1, NPSA, PMS2P4, TBL3, FOXN4, CRYBG2, FAM177A1, FXYD1, RRP36,
CPS1-IT1, FAAH, ARHGEF37, HNRNPL, ALG11, HSPA1L, AMIGO3, VCX3A, PABIR2, MYBPH, ZNF672, AFG1L, CHMP7, RBMY1A1, TMEM50A, NAGK, CDC42EP2, FAM219A, GJB7, SYS1, DYNLRB1, RP1L1, ISOC2, LCE1D, TRIM63,
C11orf65, CBLN2, MGAT1, AOC3, GCGR, MIP, YIPF2, NUTM2D, SERHL2, PRR13P3, PLEKHG7, SRP68, ICOSLG, CNGA1, NKX6-3, ALPP, ABCC11, DCTN4, ZNF613, PRKCSH, MAPT-AS1, SPDYC, LOC100129831, EFCAB3, ARCN1,
PXMP4, CALML5, CBX8, TSSK3, KCNH6, ARHGEF1, TCN2, ROPN1B, ADAM15, DCAF12, PCDHB7, RSPH6A, CX3CR1, AMBN, UTF1, POLM, TAF6L, C1QB, OR6C65, TNR, KRTAP9-2, ALG12, GTF2IP1, CASP8, TRIOBP,
LMOD2, DCAF4L2, SLC27A1, PPAN-P2RY11, RPL38, LOC644422, S100A14, DNAI2, LOC100129492, ALDH18A1, KCNG4, TMEM258, MAFA, MEX3D, ZNF511, CTSL3P, LRRC63, ZNF594, ALDH3A1, DBNL, ZNF84, FBXO38, WNT8A, CD200R1, H2BC17,
NOLC1, ARFRP1, ARHGAP5-AS1, BRIX1, PLA1A, METTL2A, ACAD10, CDC14B, KCND1, RPRD2, VRTN, SPATA24, CCDC157, PRRG2, TBX21, SMIM8, PTH2, MPIG6B, LY86, CYP3A4, CRMA, COA4, CNR2, CDK10, CCDC69,
SCFD2, NPCDR1, MUC5AC, NME4, LINC03042, CLDN14, INTS12, TMEM37, FBXO45, POTEKP, GMIP, ZNF213, IL22RA2, SH3TC1, TEDC2, NOTCH1, OOEP, C18ORF21, OR2W3, CTTN, ZFP41, PDE6H, PRKACA, SLC19A1, XPC,
POTEM, APOA1, FAM74A1, PPP1R3G, PTCD1, DSCR4, TOMM6, H2BC7, TRAF6, OTUD1, FOXO4, EP400P1, DHTKD1, PFN1, MYOZ1, PTP4A3, PML, DUSP9, NUSAP1, LRP5, FIBCD1, HBM, KRTAP17-1, G6PC3, THUMPD3,
KIF26A, KLK12, OR2T4, GPIHBP1, XKRX, EXOSC4, PRSS21, SP6, GPR25, LMNB2, HIGD2A, ERBB2, ORC2, KLHL30, LMF1, FNDC11, ZDHHC8, FKBP6, DUSP15, MYH15, GTPBP3, HAGLR, ST20-AS1, ASCC2, NFKB2,
LINC02913, OR4P4, POLR2I, TMSB4Y, GDF2, CLPTM1L, LRRC8E, STMN4, NICOL1, C20orf144, LINC01588, INTS15, CSAG3, FCHO1, ZNF691, ACTBL2, NAA11, HOXB9, CEBPG, PAK2, USP17L25, GTF2H3, RNF113B, PDCD4-AS1, IL17REL,
HMOX1, RNF44, HEYL, TREX1, KRTAP20-1, CST5, MIR205HG, MAMSTR, GMNC, H1-7, RAB33A, WASH7P, HPD, PFDN5, TMPRSS3, H2BC6, ALAD, LILRA3, TARM1, IFNA1, FAM30A, SF3A3, CYP2U1, C9orf43, TMEM179B,
PEX16, SLC22A23, CELF6, GATA1, CNTFR, ELOA3P, FAM86B3P, TSPAN2, GPR157, SLC45A3, TCEAL8, MMP19, SOX15, EXOC3-AS1, TRIM27, MRM1, UBA52, FBXL19, GPR156, GRIPAP1, FLJ45079, POM121L4P, LURAP1, TACSTD2, SIX5,
AKT1S1, LOC388849, LOC100129852, FAM225A, TDRD7, CYP7A1, FITM1, PRAM1, MAGEB2, RUVBL1, MRPS33, AMOTL2, APOBEC3D, EVA1B, BCDIN3D, BIN3-IT1, SCO1, CCDC97, LOC440292, LOC100147773, FAM201A, HMG20B, LOC100128816, APOL3, CTSLP6,
HBA2, PRMT3, POLR3D, SSX2B, STX4, RNASEH2C, MAN1B1, COL6A6, SHOX, NUDT5, ACBD4, DKKL1, S100A2, GALNT8, LOC391334, HADH, PPP2R3B, C22orf15, ZNF606, RPE, STAG3, RPL28, C11orf21, MAGEA2, FH,
PARP10, GPHB5, LOC644794, SLC35G5, PAX9, ZNF687, DKK4, PAF1, CASP16P, SH3GLB1, FAM32A, TAX1BP3, AGRP, ATP6V1H, NUDT19, CWC15, PROX2, EIF5A, SNORC, WDR62, GAL3ST3, FAM3D, APOA5, TLX1, GNAI2,
CRYBB3, MRPL38, JPH2, ZNF805, ATXN1L, SLC22A12, CACTIN, SCP2D1-AS1, GATA2, ENTPD7, CUTC, HSD17B14, TLR5, PMS2P9, AXIN1, FLJ32790, TNNI3, CCN5, ANKRD2, CENPB, H2BC13, KLKB1, FOXP4, HNF1A-AS1, COMMD1,
PDE6G, WDR55, LOC90246, NYX, LOC100289361, SERF1B, HS1BP3, MED4, SIGLEC10, RNF207, NEK8, LINC02907, INHBE, SPRED3, HPGDS, CSPG4, SFRP5, GNAZ, NALCN, SAPCD2, ZBTB7C-AS2, ATOX1, TMEM43, LOC400099, RABGEF1,
ELK4, VPREB3, TMX2, TTF2, PICSAR, PHAF1, GZMM, DBF4B, TIMM10B, PRR25, C12orf56, INTS14, SYNE3, TMEM277P, LOC728739, DENND4B, SAFB, ROMO1, HSDL2-AS1, VAMP5, ACP4, EIF4E2, PCNX4, CNPY3, LHX3,
SNRPD2, EIF6, MON1B, LRRFIP2, HMBS, PLA2G2D, HSPA1B, ZNF689, ALAS2, URAD, NUDT16, GRTP1, CYB5D1, RGS19, TNK2, SPINK7, MTARC2, C1QTNF7, CD3G, PGAP2, SRPX2, KYAT3, LOC340085, SEC14L2, MMP28,
PSME3IP1, MIR17HG, ZNRF2, LOC649330, NFE2, TMPRSS15, SCGB2A2, KRTAP9-8, RAB42, EXOC3L1, ACCSL, ASB16-AS1, EPB41L2, OR2Y1, TMIGD2, ROGDI, NEO1, AKR7A3, SNAI1, OLFML3, SIGLEC7, C22orf46P, ST8SIA2, OR10H5, SERPINB10,
PLVAP, NBPF7P, HBD, UTP14A, TYMP, WNT5B, HDAC7, SSR4, RPL23AP82, SEPHS1P4, LAMTOR4, LHPP, RAX, ZNF607, IL4I1, DPY19L2P3, KLHL34, RAB3IL1, ANKRD65, SLC5A10, CHST13, PNKP, SDF2L1, ZBTB12, P2RY13,
TJP3, HOXC12, COQ2, SDHAF2, LINC00315, CLN3, CTBP1-DT, LILRB5, PROP1, LAPTM5, TMEM60, UBQLN4, GALK2, LINC00320, RHOB, MED29, LINC00310, GML, SH3BP5L, INVS, IL38, ZNF81, BCAS4, CCDC159, PLXNB3,
HIF3A, RCC1, ANAPC1, HBA1, TMEM82, GTF2IRD2P1, CTSG, ZG16B, CMC4, LSMEM2, LDAH, TRGV5, OR4C12, TMEM167B, ZFYVE27, PERM1, TPTEP1, KRT3, COL6A5, USF2, ZNF846, CIMIP7, ERVV-1, PCDHGA7, ZKSCAN8,
HDGFL1, RNF222, FAM47C, CD2, GRXCR2, ZNF703, DLL4, RNPS1P1, NDOR1, LOC401131, MNDA, IGFALS, H4C8, ALPG, TBC1D10B, ARHGEF35, FAM201B, CIBAR2, MYL9, HABP4, RRM2, KRT81, C9orf78, ARMH3, SLC26A1,
ACTG1P4, CDIPTOSP, NENF, RTF2, LOC729887, TEX13B, EFNA4, PMEL, S100A1, GPR146, HYLS1, ZMYND15, RIPK2, PEX12, PRM3, PYM1, OMP, ZNF585B, ENTPD5, CLPS, RASAL3, PIP, C9orf163, SNRPD1, TRAPPC1,
TEX47, CYP4F8, C21orf58, SEPTIN4, RPL34-DT, IZUMO2, MAGEA8, HBB, CPA3, ARHGAP45, FCER1G, EHD4, LRRC4B, ZNF658, GPC6, HR, UBD, SDS, SLC35A5, RNF10, IFITM5, SRD5A3, SLC39A7, IZUMO4, CRACR2B,
TAP2, SLC6A18, HBG1, ZNF45, GAL3ST4, IFT38, LOC400590, VMO1, ATOSB, FGFR4, FBLIM1, SLC2A4RG, TOM1, STARD8, ANG, GDF5, ZBTB49, TMEM191B, MRPL42, ZNF182, RHBDD3, OR11A1, TPSG1, STIMATE, SCRT2,
ANKRD52, SPINDOC, MARVELD1, ATF5, ASB16, PSD4, SLC16A3, CPLANE2, TATDN3, OR2T27, C12orf57, SNX30, PRR3, CDKAL1, HDLBP, PLA2G6, UQCRQ, DNAJB13, PSMB8, KCTD18, STK16, NSMCE2, NCF4, RHOA, ABHD4,
LILRP2, HBQ1, OR13C4, OR3A1, FOXK2, ASIC4, LRP6, PLEKHA8P1, MAFG-AS1, ACE2, HYPK, APOBEC3B, OBP2B, FN3K, GPBP1L1, ESR1, TMEM100, RPL37A, POLR2J, LRRC8D, SPDYE2, PAX1, LGALS9, STX17-AS1, C19orf38,
TLR7, MYO15B, BANF1, SERINC5, VENTX, AVPR2, BMP2K, CDHR5, UFSP1, SEMG1, PICALM, FBN3, APEX2, KRTCAP2, ARHGAP39, AMER2, TMC4, NSUN4, UBE2MP1, MAFK, WNT3A, LYZL6, CCL14, ARRB1, PSPH,
CHUK, NELFE, PTPMT1, MYF6, KRTAP10-9, CNBP, GH2, C2CD4A, SUN2, TMEM59, IP6K3, HYKK, BMF, VMA12, ZNF462, LRRC30, EHMT2, MRPS16, PSMB9, GAN, MINK1, HLA-DRB3, HNRNPC, RPS29, RPS16,
FABP4, SAR1B, TLX1NB, IREB2, HAGHL, ANO8, LIPE, SPATA1, C1orf210, RALYL, FERMT3, RLN3, NDUFS7, MUC4, CSNK1D, RGS16, ARSI, CLDN18, LINC01278, TCN1, OR1S1, TMEM201, PLA2G4F, STAMBP, SPATA22,
SOS2, ZNF619, LCE1F, ERCC8, FBXL14, BPIFB3, RAB11B, ZNF485, IL12RB1, RBMS2, ERF, ARHGAP21, IGSF23, SLC34A3, LOC100289143, ZC3H3, SURF2, KRTAP5-3, PCED1A, GPR119, SASH3, FIMP1, RPP38-DT, LY6S-AS1, SLC25A28,
EME2, DPYSL2, ZNF717, PITX3, PDCD1, LINC00626, MAN2B1, RPL39, SMIM14, FZR1, NYAP1, PIGC, SPRR2E, NDUFS4, MED7, H2AC15, SLC30A10, ABHD16B, RRP7BP, B4GALNT2, PHGR1, ZNF467, SEMA4B, IL1RAPL1, AGBL2,
PPBP, PPBPP1, MAGEC2, HBBP1, SURF6, DUX4L15, DEFB132, CEP85, FAM13C, UBE2R2, LCK, ADARB2-AS1, SCD, NKX2-3, ZNF718, WDTC1, TCP10L3, SPHK1, DYRK4, SRPK3, RUNX1-IT1, SUSD3, MYBL2, C19orf25, HEPACAM,
NMNAT1, GP9, LALBA, MAP4, AIRE, ACP2, NKX1-2, PDCL3, LINC00977, PP14571, SFT2D1, NAA80, CFL1, TCF3, CLRN2, TAF11, LRRC27, RAVER1, SCAMP2, CHRM5, FRMPD1, ZNF32, PLPBP, SYNPO2L, NHERF2,
SLC44A1, PRR5, RPS28, CILP2, UCN2, C11ORF48, NKRF, SLC12A9, SH2D3A, RAD51, ZNF383, MAP1LC3C, CSRP1, LOC401021, IFT22, SCCPDH, CYP2W1, ZFHX4-AS1, FAM138F, KNOP1, FAM124B, CLCA4, GAS8-AS1, LRP2BP, ACKR4,
FGFBP2, CALCB, ZNF787, ZNF181, GIPR, PEX11A, SPMIP9, BAALC-AS2, VPREB1, FAM225B, EGFLAM, GPR150, LINC00482, LIN37, MGC72080, CADM4, ALG13, CLIC3, PRR13, ECE2, SHTN1, BEST4, RPP25, FCGRT, CYP27C1,
AKIP1, SLC22A1, ADA2, ABI3, TMPRSS12, MYRF, CRB2, UBE2G1, DOCK5, ZBTB7B, OR6C76, GBP6, CTSC, SCAF1, LTC4S, HSD17B4, MACC1, GHRHR, PSG11, POLR1A, LOC400553, UQCC6, SPATC1, HSD3B7, DLX4,
TPPP, HNRNPAB, SBK2, RPL36, ITGAL, LINC01565, HCAR2, CYP4V2, TRPM6, RBMX2, PMCH, CLPP, PRDM10-DT, AQP2, TMX1, GJA9, PLAUR, FUT6, SPATA25, OR2A5, C1QTNF9B, CGAS, LINC01233, CSHL1, UCN3,
CAVIN1, MICALL1, MYOG, H3C2, SYNRG, VWA5B1, ATP8B4, GRAP, LOC100131582, TRIM6, ZNF841, SACK1E, URB2, H2BC14, G0S2, RNF180, ZNF7, CCDC85B, PLD4, IL9R, MPP2, MTMR3, BOK, SNX24, CHRND,
HIP1, NMRAL1, MTRR, RPL6, FAF1, C7orf25, IFT52, HDAC1, GGT6, EMILIN1, CFHR3, RPS17, OLIG3, FAH, PLEKHB1, TLNRD1, ANGPTL4, CSF1R, C9orf85, CBX5, RAB9A, LRP11, CREB3L1, FEZ1, ASRGL1,
GPR3, CS, ACSL1, OIP5, LRIT1, AP2M1, EOLA1-DT, KHSRP, WDR45B, CPOX, DES, IGLL1, LOC100130331, FAM187B, FBRS, TMSB4XP8, KRTAP2-4, C1QTNF12, ASS1, TMEM117, ZNF157, L3MBTL4, LRRC3, ARHGEF2, GDPD2,
DCAKD, WNT10A, NFYC, ZNF271P, UBALD2, SPATA31E1, RPLP2, GKN1, NTPCR, NECAP2, DYNLT2, PHOSPHO1, TMBIM1, AZU1, TCF7L2, CPSF7, SPRR1A, C3, TMEM151A, UNC13D, UCP2, GAB2, MBP, SHOX2, UBE2F,
SOX3, OR13C8, P2RY6, KIF5B, DNAJC7, EDDM3A, TMEM72, KRT6C, RHBDL1, SLC48A1, ZNF775, PLSCR5, LGALS7B, RFXANK, SLC71A1, BCKDHA, GNB2, CPZ, AASS, FPR1, TNFAIP6, CLCN4, HHATL, CHRNB1, NPM3,
BCAM, BTNL10P, PDE3A, OR4X2, ASMTL, FLJ38379, MRPL2, AKAP10, SLC25A10, MIF4GD, BCAS1, RPL35, KLHL6, PRR4, HSPA2, EFHD1, NKAIN2, DMRTC2, ANKRD40, CDC42EP1, C1QTNF8, S100A13, PI3, ETFA, OXT,
ADIG, RDH14, SRARP, PIEZO2, CFAP65, F2RL3, NCAPD2, NFKBIL1, H2AC13, ADORA3, CCDC166, VPS9D1, TOMM22, P2RY12, LYPD3, TMEM175, SFTPC, LCE3E, FAM90A27P, ZNF18, HAR1A, CARD11, CCR10, LOC100129434, RBPMS,
CD53, H2BC26, CYP11B1, CEL, MIDN, ZNF19, OR1K1, CDK5RAP2, MVK, LIM2, CLEC10A, RRP1, SIGLEC17P, SPDYE3, DAZAP2, GNAO1, PNPLA6, CREB3, FOS, LRRC32, ADRA2B, HBG2, PIK3C2B, EBF4, CCL19,
JMJD6, ASMTL-AS1, BTF3L4, CTNNA1, SP7, CCDC174, GPN1, PDGFB, CAMP, MIER2, DYNLT1, OAS3, CCDC196, MATN1-AS1, CYP2F1, SIGLEC8, FRG2C, SHISA4, SLC27A5, ADNP2, INTS1, SCGB1D1, PSENEN, ZNF571, YLPM1,
FST, RPS26P11, MIMS2, SMCR5, CTSS, LENEP, HNF1A, MAPK8IP1, KLK9, KIF1C, MYOD1, FGF3, ZNF414, MUL1, APBB1IP, CCDC70, TP53TG5, STX18, TGFBR3, SLC25A53, CYP2B6, ZNF324B, IRX1, FZD9, SNHG5,
LOC284600, TTLL4, GGTLC1, IMPDH2, RECQL, MECP2, MTA2, TMPRSS6, OR2C1, ZNF784, UBOX5, SOBP, LOC729973, CLCA1, TAFA4, TEN1, ASPSCR1, JMJD4, FAU, LOC100270746, RGS10, TCF23, MAS1L, OSTCP2, SLC35B1,
ALDH1B1, MUC2, GSX1, TIMM8B, SETD9, TPTE2P3, SLC25A6, LCE3B, AHNAK, GOLPH3, KRTAP10-8, CHRNA4, LOC100132249, COL26A1, SELPLG, HHAT, OMG, H2AC19, EFNA2, RAB7A, AJUBA, LCN9, IL1R1, C21orf91, HLA-DQB2,
MUC3A, CCL21, NQO2, LYPD2, ECHDC1, MOGS, ABHD17B, KIF13B, EXOC2, AGGF1, DHX34, RIBC1, STX8, EMC3, ITGAE, DRC12, HABP2, GJB3, IGHG2, MOGAT3, PCDHB19P, SLC5A11, CYP7B1, H2AJ, TAAR5,
SLC22A25, H1-9P, GSN, MYADML2, RBBP8NL, TSBP1, DUSP8P1, IL32, DMBX1, ENPP2, CYB561D2, GCA, DTX2P1-UPK3BP1-PMS2P11, RXYLT1, MAP4K4, CNTROB, ZKSCAN1, TLK2, NAPSB, LEMD2, DYNC1I2P1, ATP6V0A4, LINC01144, UNC5C, SLC13A2,
LRRC10, SNRPD3, SNTB1, PPOX, MVP, LOC100131294, TMEM278, EFS, POLR2F, BMP10, KDM8, HMMR, HLA-A, GGT8P, UBIAD1, PRTG, ALOX15B, CSF2RB, CHCHD5, TRMT61A, ARMS2, HMX3, ALG1L1P, MINPP1, HMSD,
DTNBP1, OR1D5, CRBN, BIN1, GIP, TM9SF4, SLC6A3, IGFBP4, VIL1, ZNF701, FLJ45248, GLIS2, MRPL49, WDR81, LHX9, H2AC17, PTPN22, FGA, PECAM1, KRTAP13-4, GPR62, TLCD5, ANAPC13, BATF, FOXC2,
DCAF8L1, H2BC11, PACSIN3, PEX7, ABCA2, CD3D, BTN2A3P, HVCN1, HCRT, PARD3, KLF16, SLC7A3, NCAM1, SOX30, LRRC72, OR3A3, RFTN2, IL17C, MTM1, MRPL50, RECQL5, OR14A16, VAMP3, SKP2, SLCO1A2,
GAMT, ZSWIM4, GRWD1, HSPC081, DMRTA1, PRKCQ, PTPRE, NAV1, CIZ1, HAPLN2, TBKBP1, EMG1, LOC100132831, PLCXD2, XCR1, DERL3, LINC00319, SERPINH1, RASSF2, LDB3, ARFIP2, EGLN1, PCOLCE2, SOX14, DTD1,
LOC390705, GSG1L, TIMMDC1, FMNL2, EMC8, CASP4, IFI35, FURIN, CCL17, FRMD5, GPR183, ACR, PKP4, SLURP1, GPR152, SLC16A8, CALCA, CLPX, MORN5, HLA-L, LDHAL6A, CNTNAP4, DNAJB11, GPR75, TMOD4,
CDK2, AMOTL1, PPDPF, SLC18A1, EMILIN3, ITGAX, MYCN, ACTB, MTCH1, MPZ, ETFB, SLC37A2, MRPL21, AIF1, ADM2, VSIG10L, PPIF, CHMP4A, CDK18, MCM7, DAAM2, LINC00261, MORF4, SNX33, RRAGA,
RRP9, SMTNL1, FBXL7, FGF8, SOX2-OT, GATA3, KLK14, TTC4, ETHE1, ABHD11, ADIRF, JAKMIP3, GZMB, DHH, CACFD1, CXCL8, TTC9C, PCNX3

Gene set: zona incerta, right
